Disease: Oculopharyngeal Muscular Dystrophy 1
Species: Homo sapiens
Database: Rat Genome Database disease ontology annotations
Identifier: DOID:9009411
Synonyms: OPMD1; PABPN1-RELATED CONDITION
Parent terms: is a oculopharyngeal muscular dystrophy
Evidence codes: IAGP association of genotype and phenotype

Genes annotated directly (1):
- PABPN1 (poly(A) binding protein nuclear 1): IAGP from OMIM
